WNT3A
Homo sapiens, Harmonizome dataset Pathway Commons Protein-Protein Interactions

wingless-type MMTV integration site family, member 3A. The WNT gene family consists of structurally related genes which encode secreted signaling proteins. These proteins have been implicated in oncogenesis and in several developmental processes, including regulation of cell fate and patterning during embryogenesis. This gene is a member of the WNT gene family. It encodes a protein which shows 96% amino acid identity to mouse Wnt3A protein, and 84% to human WNT3 protein, another WNT gene product. This gene is clustered with WNT14 gene, another family member, in chromosome 1q42 region. [provided by RefSeq, Jul 2008] (NCBI Entrez Gene Database, 89780)

Link: http://www.ncbi.nlm.nih.gov/gene/89780
Set type: interacting protein
Association: protein-protein associations from low-throughput or high-throughput protein-protein interaction data
Measurement: association by data aggregation

Genes (69):
APC, APCDD1, ARR3, ARRB1, ARRB2, AXIN1, CAV1, CER1, CSNK1G1, CSNK1G2, CTNNB1, DACT1, DKK1, DKK2, DKK4, DLG1, DLG2, DLG4, DVL1, DVL2, DVL3, FRZB, FZD1, FZD2, FZD4,
FZD5, FZD6, FZD8, GNA11, GNA14, GNA15, GNAQ, GNB1, GNB2, GNB3, GNB4, GNG10, GNG12, GNG13, GNG2, GNG3, GNG4, GNG5, GNG7, GNG8, GPC3, KREMEN1, KREMEN2, LRP1, LRP5,
LRP6, PI4K2A, PIP5K1A, PIP5K1B, PIP5K1C, PITPNA, PORCN, PPP2R5A, RYK, SAG, SFRP1, SFRP2, SFRP4, SFRP5, SOST, TMED5, USP8, WNT1, WNT2
